GO term: positive regulation of phospholipid biosynthetic process
Species: Pseudomonas aeruginosa PAO1
Database: Gene Ontology annotations
Description: Any process that activates or increases the frequency, rate or extent of the chemical reactions and pathways resulting in the formation of phospholipids.
Identifier: GO:0071073
Synonyms: positive regulation of phospholipid anabolism; positive regulation of phospholipid biosynthesis; positive regulation of phospholipid formation; positive regulation of phospholipid synthesis; up regulation of phospholipid biosynthetic process; up-regulation of phospholipid biosynthetic process
Parent terms: is a positive regulation of lipid biosynthetic process; is a regulation of phospholipid biosynthetic process; is a positive regulation of phospholipid metabolic process
Regulates: positively regulates phospholipid biosynthetic process
Aspect: biological process
Evidence codes: IMP mutant phenotype

Genes annotated directly (3):
- PA3077 (two-component response regulator): involved in, IMP PMID:23006746
- parR (two-component response regulator ParR): involved in, IMP PMID:20547815
- phoP (two-component response regulator PhoP): involved in, IMP PMID:10567263
